Transcription factor: RREB1 (ras responsive element binding protein 1)
Species: Homo sapiens
Database: ChEA3 tissue library, urinary
Content: genes co-expressed with the factor in samples of this tissue

Co-expressed genes (300):
KMT2D, VPS13D, ZZEF1, EPPK1, ZNF66, ARID1B, ZNF652, INTS6, KMT2C, MAST4, CDC42EP3P1, TYRO3P, SP1, DUOX1, LCOR, CDK13, USP31, SACK1F, TEP1, TNRC6B, ZXDC, RNF169, FOXK1, PPARGC1B, SZT2,
TRIM38, DUOXA1, SLX4IP, ARHGAP32, SPG11, TRAPPC9, STON2, GAPDHP61, ASH1L, VPS13B, MAP3K5, ZFYVE26, FBXL17, JMJD7-PLA2G4B, ZNF354B, TRERF1, CTNND1, PHLPP1, NF1, SETD1B, HECA, TET2, ADNP, NBEAL2, HLA-DQA1,
ZNF460, CASZ1, POLR2J2, KIAA1671, PCNX2, TET3, LNPEP, AP004290.1, SAMD12, WDR74, ZNF333, RAPGEFL1, WDR20, DOCK1, TMEM63A, RTEL1P1, SMG1, ANKMY1, CUL9, IGF1R, TULP4, ADGB, VWA8, SMG1P1, UBR4,
ZNF407, EP300, RABGAP1L, RNF213, ZKSCAN1, TRAPPC12, PLEKHM1P1, USP34, IKZF2, REL, PAN3, ERVW-1, PPP1R26P1, SYTL1, RP11-124L9.1, UBR2, RP11-274B21.1, AP000769.1, NCOA2, LIMD1, EXOC6B, KDM4C, ATAD2B, SERINC5, ZNF236,
ZNF638, SPATA31G1, HERC1, RETREG3, NOTCH3, MARK3P1, ZNF808, ZNF75BP, GDAP2, SIDT1, EMP2, LONP2, SH3PXD2A, BIRC6, ARAP2, RP11-8L18.3, TIGD1, ADRB1, LMTK2, USF3, DGKA, ARFGEF3, PPIP5K1, PTCH2, ZBED6,
IKBKB, BCAS3, SMG1P4, ZNF81, ANKRD30BL, AGO2, SCGB2B3P, CELF5, ERCC6, SMG1P3, ZNF440, OMG, NFAT5, TRIM66, LRBA, GS1-124K5.2, ZBTB37, RC3H1, GAPDHP42, BROX, RELCH, ZFHX3, NHSL1, DGKH, CYP3A5,
RP11-98J23.1, ARID2, PLEKHA7, RP11-188C12.2, ALOX12P2, BLTP1, ATXN1, WDFY3, ZNF292, SPIDR, VCPIP1, ARFGEF1, ETV3, IQANK1, PPP1R13B, FHIP1A, ZNF562, DIP2C-AS1, DENND2D, TRAK1, CTD-2024I7.1, ACTR3C, AAK1, PATJ, PTPRS,
SGPL1, ARHGAP27, KYNU, FRK, INO80D, ELK4, RP11-823P9.3, KARS1P1, CRYBG1, DTX2P1, ITPRIPL2, B4GALNT2, XKR6, RP11-420A21.1, TMEM229B, EP400, GSTO2, SACK1B, TRPS1, SCART1, SYT8, RP11-177N22.2, GOLGA3, GRHL2, MED13L,
SRCIN1, RP11-390P2.2, TMEM184A, FBXL4, RAB11FIP1P1, KANSL1, DDI2, DDX18P5, CHD9, DIDO1, VPS13C, SDR42E1, PTK6, PLCG2, PLEKHH3, ARF1P2, SPDYE16, DDHD1, SPDYE10, MCC, PGAP1, TSHZ2, RP11-176H8.1, AP004289.1, MCTP2,
CCSER1, RP11-507K12.1, NADSYN1, TANC2, RP1-315G1.1, EFCAB3, RP11-17E4.1, TRRAP, ZNF160, PLCH2, NDUFS5P1, RP11-56B16.1, ZBTB7C, ZNF586, TP63, NRBF2P5, AGO4, FAT2, TACC2, ZNF611, PLEKHM1, INSYN2A, UBR5, MAML3, EVPL,
EHF, AC008686.1, SNX33, NPAP1, UBN2, EHBP1L1, FRY, FYCO1, ZNF609, ADAD1P2, RP5-1049G16.4, CRIPTOP5, ATP8B1, DNAAF9, MTHFD2P1, TTC39C, MROH1, FER1L4, LPP, POU5F2, KHNYN, TBX3, ZC3H4, CDC42BPG, MADD,
RP11-351O1.4, FAM53B, TNRC18, PCDHGB8P, BAG4, MGA, ZNF800, ZNF552, BRAF, CYP19A1, BNIP3P42, ARHGEF11, DENND4A, NIPAL2, RNF113B, ZNF321P, LARGE1, GS1-165B14.2, LRRTM2, ST8SIA1, AKAP11, CICP14, MON2, SULT1A1, CDC42SE1
